# TBX6 (T-box transcription factor 6)

Organism: Homo sapiens
Source: ChEA3, Enrichr query co-occurrence library
Content: the 300 genes that most often appear with the factor in gene lists submitted for enrichment analysis

Co-occurring genes (299):
YPEL3, EGR1, HOOK2, TINAGL1, DDIT4, PTP4A3, FOS, CDKN1A, BHLHE40, AURKB, PLPPR3, LRIG1, DLEC1, EGR2, NCOA3, BTG2, CELSR1, CHD6, TXNIP, FANCA, JUN, GDF15, FGFR1, COLEC11, VSIG2,
HECA, PXDN, HHAT, NR4A1, DUSP12, HOOK1, GDPD3, FOSB, PDPK1, EFNA2, CXCR4, HYAL1, FADS1, DUSP6, ATF3, MRTFA, BCL3, TCP11L2, PIK3IP1, TSC22D3, NPPC, GC, BMF, MAFF, JUNB,
PPP1R15A, CXCL10, MELTF, DHRS3, SMIM29, ZFP36, ADM, IRF7, KLF2, BCL6, FOSL2, SOAT2, AHNAK, RGS16, LOXL2, SEMA3B, COL1A1, PGF, VEGFA, NAPSA, GADD45B, SERPINB8, ID1, THBS1, PIGU,
ANGPTL4, SOCS3, FMO4, CACNA1A, MT2A, PGAP3, BBC3, TNFAIP2, ADRB2, EFNA1, MLF2, NR1D1, REXO2, CBX7, DLL1, APOE, NFKBIA, ITM2C, KLF4, TNFRSF25, HSPB1, OSER1, NOTCH1, LEF1, ANK1,
MAF, EGR3, NEURL1, DDR2, TGM2, FBF1, PRDM1, CHEK2, ARRDC3, COL9A2, LONP1, KLF15, PKN1, SGK1, GATD3, CA2, FZD9, IRS2, LGALS12, NDRG1, TGIF1, ABCA7, PLXND1, CSTB, KLHL24,
RHBDF2, DAPK2, CTDSP2, CCNG2, DUSP5, S100A9, BACH2, PCDHB16, TNS2, RARG, PLIN4, LFNG, MAFB, ACACB, CDKN1C, NFIL3, FN1, ABCA1, GADD45A, SLC40A1, PRNP, CCND1, SORL1, TLE2, RSAD2,
KCNN4, DPYSL2, SLURP1, SOX4, IGF2, MKNK2, FBXO32, MXI1, LPIN1, TNS1, MERTK, COL6A1, IGFBP3, RARA, NR5A1, TCEA3, ARL4D, GADD45G, C3, ZEB2, OASL, USP18, DUSP4, CKB, KHSRP,
CD14, CORO1A, RTN4RL1, SYNGR1, SNAI1, ABCC3, C1QTNF1, SATB1, CDK18, SLC43A1, LPAR1, POLR1G, JUP, LGALS1, LGALS4, SLC7A2, IGFBP5, MYCL, DDOST, TRPV4, ZNF467, ALDOA, TRPM2, ALDOC, S100G,
ARRDC2, MMP25, LTBP3, KLF9, TRIB3, ID3, LTBP4, SEZ6L2, TGFB3, TBX1, ARL4C, RASGRP1, DUSP2, CSF1, HSPG2, SGK3, SLPI, TENT5C, MLXIPL, CYP26B1, DHX8, PDK4, EGLN3, RASGRP2, MAP3K6,
UNC5B, RORC, SERPINF1, ULK1, S100A8, ACRBP, TNFAIP3, RDH5, IRF1, SLC7A8, COL11A2, GSN, HEY1, GEM, CPM, ISG20, KDM6B, ACSS1, NR4A2, SELENBP1, NUPR1, TEF, RRAGD, PADI2, SMAD6,
ARHGAP45, ETV4, LLGL2, SLC15A2, TBX3, GPRC5B, C1D, KLF6, E2F2, ARID5A, NLRC5, ID2, SELENOP, ADAMTSL4, CASZ1, ARRB1, HMOX1, GJA1, ITGB4, LGALS3BP, SMAD7, NPAS2, GLUL, NRARP, CREB3L1,
TRAF3, HIF3A, ADAM8, SLC7A5, SEMA7A, USP2, TBX2, ZFP36L1, PAEP, PLXNA2, PPARG, NFIC, BMP4, KIFC2, CDT1, PFKFB3, NR4A3, VWF, CDH23, BTG1, VDR, RAP1GAP, PLAUR, DOC2A
